GO term: follicle-stimulating hormone receptor activity
Species: Gallus gallus
Database: Gene Ontology annotations
Description: Combining with follicle-stimulating hormone to initiate a change in cell activity.
Identifier: GO:0004963
Synonyms: follicle stimulating hormone receptor activity; FSH receptor activity
Parent terms: is a protein-hormone receptor activity
Aspect: molecular function
Evidence codes: IBA biological aspect of ancestor; IEA electronic annotation; ISS sequence or structural similarity

Genes annotated directly (1):
- FSHR (follicle stimulating hormone receptor): enables, IEA; IBA; ISS
